Organism: Rattus norvegicus
Source: Gene Ontology annotations
Aspect: biological process
Evidence codes: IEA electronic annotation; ISO sequence orthology

Genes annotated directly: involved in, IEA; ISO (4):
- Xpc (XPC complex subunit, DNA damage recognition and repair factor)
- Actr5 (actin related protein 5)
- Mc1r (melanocortin 1 receptor)
- Ino80 (INO80 complex ATPase subunit)

Genes annotated directly: involved in, ISO (24):
- Cul4b (cullin 4B)
- Ddb1 (damage-specific DNA binding protein 1)
- Ddb2 (damage specific DNA binding protein 2)
- H2ac1 (H2A clustered histone 1)
- H2ac10 (H2A clustered histone 10)
- H2ac12 (H2A clustered histone 12)
- H2ac18 (H2A clustered histone 18)
- H2ac20 (H2A clustered histone 20)
- H2ac21 (H2A clustered histone 21)
- H2ac23 (H2A clustered histone 23)
- H2ac25 (H2A clustered histone 25)
- H2ac4 (H2A clustered histone 4)
- H2aj (H2A.J histone)
- H2ax (H2A.X variant histone)
- Hist1h2ac (histone cluster 1 H2A family member C)
- Hist1h2af (histone cluster 1 H2A family member F)
- Hist1h2ah (histone cluster 1 H2A family member H)
- Hist1h2ai (histone cluster 1, H2ai)
- hist1h2ail2 (histone cluster 1, H2ai-like2)
- Hist1h2al1 (histone cluster 1 H2A family like 1)
- Hist1h2an (histone cluster 1, H2an)
- Hist2h2aa2 (histone cluster 2 H2A family member A2)
- LOC100910554 (histone H2A type 1-like)
- Sirt1 (sirtuin 1)

Further genes annotated to more specific terms (2):
- Trex1 (three prime repair exonuclease 1)
- Pold3 (DNA polymerase delta 3, accessory subunit)

GO term: UV-damage excision repair
A DNA repair process that is initiated by an endonuclease that introduces a single-strand incision immediately 5' of a UV-induced damage site. UV-damage excision repair acts on both cyclobutane pyrimidine dimers (CPDs) and pyrimidine-pyrimidone 6-4 photoproducts (6-4PPs).
Identifier: GO:0070914
Synonyms: UV-damaged DNA endonuclease-dependent excision repair; UVDE-dependent excision repair; UVER
Parent terms: is a DNA repair; is a cellular response to UV
Child terms with annotated genes: DNA synthesis involved in UV-damage excision repair (2)
